# ZNF383 (zinc finger protein 383)

Organism: Homo sapiens
Source: ChEA3 tissue library, brain
Content: genes co-expressed with the factor in samples of this tissue

Co-expressed genes (300):
KLRD1, TOGARAM2, IKZF3, KCNK6, RP11-307A17.2, TCF23, TRIM72, PARP15, CHST12, ZC3H11D, CA5A, SPN, HNRNPA1P54, GALR1, SLFN12L, TNFRSF9, CNKSR3, TRIM73, C5AR2, CYSLTR1, PDE6A, RPS6KA5, SCIN, C4orf36, CFAP69,
SH2D3A, CTCFL, ZBTB8B, ZNF665, ZNF506, ZNF793, SLC35A3, SIGLEC10, TMEM212, CCDC122, SAG, OLA1P3, SLC25A45, KCNE4, RP11-153M7.3, RP1-76C18.1, HCAR1, PKD1L2, LRRC74B, OPRD1, ZNF556, RP5-1000K24.2, TMEM236, ZNF26, NANOG,
NUGGC, PTGIR, ACSM2A, CTC-281F24.3, MPV17L, MDM4, REXO1L1P, MYLK3, GGT6, CYP3A5, RP11-10O17.1, AMD1P4, CTD-2521M24.4, KYNU, RP11-484L7.2, ZNF554, TLCD2, SLC19A3, UGT2A1, HTN1, F2RL3, NIBAN3, USHBP1, RP11-749H20.3, GBP4,
CCDC125, INTS6, RP11-568K15.1, LINC02898, KIR3DX1, SEC14L6, HELB, GABPB2, PGBD4, CASP10, NPFFR1, TMEM192, UGT1A1, AC007040.11, ZNF333, POLR2J3, ZNG1C, YWHAQP5, RASEF, GTF2IP7, SERPINA10, TMEM105, KLRK1, LDHAL6CP, ALPK1,
ZNF891, STAG3L3, TCAF2, MARCKSL1P2, HERC2P5, DELEC1, SPATA6L, MTHFD2P1, HERC2P8, WTIP, CLN5, SACK1F, ZNF969P, GADL1, AICDA, TSLIG3C, IL12RB1, FBXO48, NMNAT1, ABCA9, DOCK8-AS1, MR1, TSPAN10, ARHGAP15, RP11-286N22.8,
SLC14A2, TRIM38, SLC36A2, FCRL2, ASB3, PRSS27, ZNF557, IYD, AKR1B15, HSD17B2, EYS, ZNF562, L2HGDH, CYP1A2, RDH16, SLC30A2, WFDC1, ZNF713, FAM221A, C2CD3, ZBTB8A, FCAR, WDPCP, MIXL1, CRLF3,
KCNA7, TEX9, ZC3H12D, ANKLE1, MORN3, ATP10B, ADAMTSL3, TMEM68, PRRG4, ACKR2, REL, RP11-455G16.1, LY9, CLN3, TMEM213, GPR157, SULT1B1, MORC4, TRA2A, SLC15A1, PCDHA4, ZNF785, CTD-2554C21.2, NCMAP, ADGRD2,
ACOT11, ADGRE2, DAPK2, RP11-124L9.2, TPTEP1, NXNL2, CFAP54, CIROZ, BMS1P2, TMEM182, RP11-153I24.5, PCDHB1, C2orf81, GSTO2, TIGD1, DAAM1, ATP8B3, CCL28, CRACR2A, RNF125, C4BPB, FFAR2, C6orf132, PAN3, EMP2,
CLEC7A, CRX, FCN1, CD3G, SHISAL2A, HTN3, STRN3, WHAMMP3, C16orf54, EPPIN, ACOXL, LRRC57, METTL21EP, OPHN1, G6PC1, FMO5, ZNF101, TPH2, MEFV, RP11-15G8.1, ZNF471, SLC9A4, ADH4, TMPRSS4, GK5,
ZNF716, POTEC, EFCAB3, FRK, NCKAP1L, SGK3, LILRA2, AC016712.1, AC008072.1, CYB5R5, XAF1, ZNF835, CA5B, RASGRP3, AC002429.5, SHPRH, MYOM3, AC156455.2, POU2AF1, CCDC180, GCNT3, CABP4, AL365202.1, CDKL1, CCN5,
CTC-543D15.1, ZNF490, SLC22A25, TMPRSS11B, MYCBPAP, LCLAT1, RP11-536C10.3, RP11-386I23.1, ANKRD36C, KLHL6, ZNF66, GUSBP3, MMS22L, SLC37A2, GYG2P1, PLIN5, CHST5, MTO1, ZNF774, TPTE2P2, GSDMA, CTD-2206N4.4, LHFPL5, DYNAP, NEK5,
SHISA9, CYP4F8, POU2F3, CFAP251, ANKS4B, ASTN2, NLRP12, PLA2G7, RP11-169L17.3, TMEM154, FOXL2NB, AC073065.3, HYAL4, ZNF493, ERVW-1, PDCD6IPP2, EFCAB5, ITK, TRAPPC3L, FAM241A, XKR5, CATSPERG, IGSF6, CATSPERB, KLHL33
